microRNA set: SNRPF
Species: Homo sapiens
Database: miEAA, miRTarBase mature

microRNAs (2):
hsa-miR-877-3p, hsa-miR-124-3p
